microRNA set: Psen1
Species: Mus musculus
Database: miEAA, miRTarBase mature

microRNAs (1):
- mmu-miR-9-5p
